Set: DNA polymerase III complex
Species: Homo sapiens
Database: Harmonizome dataset GO Cellular Component Annotations 2023
Description: The DNA polymerase III holoenzyme is a complex that contains 10 different types of subunits. These subunits are organized into 3 functionally essential sub-assemblies: the pol III core, the beta sliding clamp processivity factor and the clamp-loading complex. The pol III core carries out the polymerase and the 3'-5' exonuclease proofreading activities. The polymerase is tethered to the template via the sliding clamp processivity factor. The clamp-loading complex assembles the beta processivity factor onto the primer template and plays a central role in the organization and communication at the replication fork. (Gene Ontology, GO_0009360)
Link: http://amigo.geneontology.org/amigo/term/GO:0009360
Set type: cellular component
Association: gene-cellular component associations from curated gene annotations
Measurement: association by literature curation

Genes (1):
CRCP
